Organism: Rattus norvegicus
Source: miEAA, miRWalk Organs mature

microRNAs (1):
- rno-miR-1-3p

microRNA set: Mitochondrial Membranes
